# ZNF182 (zinc finger protein 182)

Organism: Homo sapiens
Source: ChEA3 tissue library, urinary
Content: genes co-expressed with the factor in samples of this tissue

Co-expressed genes (300):
HSPA4 PAPOLA INTS8 ABCB7 TRA2A SCFD1 USP28 NAE1 TFCP2 ZNF202 COPS2 CTR9 MIOS ZFP62 RABEP1 DHX40 CAPRIN1 PPP3CB GDAP1 SIRT1 TNKS ZFP1 SYN1 MBTD1 RBM27
BRWD3 NUP160 RP11-61K20.1 FAM76B TRMT1L PPP2R2A CTPS2 RBM41 METTL4 NSMCE4A DCTN4 RP11-275O18.1 EIF4G3 MSL3 PPWD1 RBAK NAP1L1 DNM1L SNRPEP8 ZNF112 TCERG1 ZNF30 SUPT20H PLEKHA8 ZNF138
CUL4B ZNF449 RP11-158I9.1 ZNF77 CNOT6 KIF2A RP11-188P8.3 USP48 BCLAF1 RBM26 THRAP3 IPO7 TSPY20P R3HCC1L THOC1 LARS1 HDAC8 CPAP TRAPPC2P7 ZNF18 TRAPPC13 PRMT3 SMNDC1 BBS4 RP11-483E23.10
HMG20A DORIP1 HEATR6 BTRC KDM6A ZNF833P TXLNG AP3B1 MTF2 IDE MAK16 IPO8 PWWP2A SCAF8 QSER1 RAD17 TAF9B SLC35A1 PARN METAP2 CUL1 UBE2K USP27X FNBP4 INTS9
CBLL1 PPP1CC RP13-34L8.7 ZMYM4 BIVM-ERCC5 STRBP ATP11C RIOK2 INTS14 CEP290 CCNJ CANX WDR75 ALG13 ZFP2 INTS13 ZBTB26 RBBP8 RPAP3 AURKC PRPF39 RBM11P1 NUP88 MAP3K7 PIBF1
WAC CTCF CCNG1 DROSHA PRKD3 CEP120 ZNF572 E2F5 NRDC SF3B1 FKTN OCRL ZNF510 SRPK2 IREB2 PUS7 VRK1 ZFR MTCO3P9 IKZF5 GUCY1B2 ELL3 MED23 ZNF354A RP11-474L23.3
USPL1 RP11-421N8.1 CCDC117 OTUD6B MTREX ZBTB33 GTF3C3 DDX42 ZNF146 PHF3 MSH2 SUPT3H SLC25A17 CCP110 INTS10 ANAPC4 WAPL POLE2 CNOT1 MRPS18BP2 TSTD2 UBLCP1 RMP64 TEX10 NOL11
RNFT1 WDR48 MED1 IQCB1 FIG4 RAD50 ECPAS CNOT8 ZNF143 FXR1 CSTF3 RPRD1A TBC1D15 BRD8 SMARCA5 CSNK2A2 EPB41 TPP2 ZMYM1 KAT14 ZNF134 IMPACT KIF5B MIS18BP1 DDX46
WASF1 NOL8 CSDE1 RB1CC1 RFX7 FUBP1 RPGR NAT10 SYNCRIP SENP1 SAAL1 DCLRE1A TAS2R14 TRGJ1 TRGJ2 PCYOX1L PRPF40A GPATCH8 MTNAP1 PHF8 SMC6 ARPC4-TTLL3 PSIP1 SMC3 ELP1
ZNF391 RBM39 ZNF280C LCA5 CUL2 UPF2 CCNC PMS1 CDK5RAP1 CEP57 C2CD5 CETN3 THYN1 SNRNP48 RNF20 PHF6 DDX50 DBF4 NKAPD1 ZFC3H1 DNAJA2 GOLGA6L5P NFYA ZNF92 INTS6L
SEC24B WTAP RP3-378P9.2 USP9X YLPM1 DESI2 THOC2 RAD54B ZC3H7A CKAP2 ENAH NKRF CTDSPL2 GLMN WDHD1 POLR1B NUCKS1 CCNT2 FAR1 CCDC77 RP11-993B23.1 TNKS2 UTP20 TFAM ALG8
SMARCC1 ZNF644 PHF10 KRR1 AC074141.1 RP11-369K16.1 PPP4R3A ALX4 SERTM1 NCBP1 TBC1D3H TENT2 ARHGAP19 LINGO1 CDC7 MCM6 ANKRD17 PAICS GDPD1 RP11-38O23.7 LUC7L2 CCDC112 PCM1 ZNF235 CKAP5
